zymosterol biosynthetic process
Saccharomyces cerevisiae S288C, Gene Ontology annotations

The chemical reactions and pathways resulting in the formation of zymosterol, (5alpha-cholesta-8,24-dien-3beta-ol).

Identifier: GO:0036197
Synonyms: zymosterol anabolism; zymosterol biosynthesis; zymosterol formation; zymosterol synthesis
Parent terms: is a sterol biosynthetic process; is a zymosterol metabolic process; is a secondary alcohol biosynthetic process
Aspect: biological process
Evidence codes: RCA reviewed computational analysis

Genes annotated directly: involved in, RCA (5):
- ERG24 (delta(14)-sterol reductase)
- ERG26 (sterol-4-alpha-carboxylate 3-dehydrogenase (decarboxylating))
- ERG27 (3-keto-steroid reductase)
- ERG11 (sterol 14-demethylase)
- ERG25 (methylsterol monooxygenase)
